# hereditary spastic paraplegia 81

Organism: Rattus norvegicus
Source: Rat Genome Database disease ontology annotations
Evidence codes: ISO sequence orthology

A hereditary spastic paraplegia characterized by onset in infancy, delayed motor development, progressive spasticity, and other neurologic impairments that has material basis in homozygous or compound heterozygous mutation in the SELENOI gene on chromosome 2p23.3.

Genes annotated directly (1):
- Selenoi (selenoprotein I): ISO from OMIM; ISO from ClinVar PMID:25741868

Identifier: DOID:0112349
Synonyms: autosomal recessive complex spastic paraplegia due to Kennedy pathway dysfunction; autosomal recessive complex SPG due to Kennedy pathway dysfunction; SELENOI-RELATED CONDITION; spastic paraplegia 81 autosomal recessive; SPG81
Parent terms: is a autosomal recessive disease; is a hereditary spastic paraplegia
